GO0021521 ventral spinal cord interneuron specification
Mus musculus, miEAA, miRWalk GO mature

microRNAs (2):
mmu-miR-17-5p, mmu-miR-425-5p
